# abnormal folliculo-stellate cell morphology

Organism: Mus musculus
Source: Mouse Genome Informatics, Mammalian Phenotype annotations of single-gene genotypes

any structural anomaly of the star-shaped and follicle-forming cells in the anterior pituitary gland that stain positive for S-100 protein (a marker for FS-cells); ascribed functions include the formation of an extensive and complex tridimentional network, scavenger activity by engulfing degenerated cells, paracrine regulation of endocrine cells by producing various growth factors and cytokines, such as interleukin-6, leukemia inhibitory factor, basic fibroblastic growth factor, vascular endothelial cell growth factor and follistatin, and large-scale inter-cellular communication by means of their long cytoplasmic processes and gap junctions

Genes whose perturbation gives this phenotype (1):
- Anxa1 (annexin A1): Anxa1<tm1Rjf>/Anxa1<tm1Rjf> PMID:17026533

Identifier: MP:0013341
Synonyms: abnormal folliculostellate cell morphology; abnormal FS-cell morphology; abnormal FS-cells
Parent terms: is a abnormal adenohypophysis morphology
